# surfactant homeostasis pathway

Organism: Rattus norvegicus
Source: Rat Genome Database Pathway Ontology annotations
Evidence codes: IMP mutant phenotype; ISS sequence or structural similarity

The processes and pathways involved in maintaining steady-state levels of surfactants, surface-active agents that reduce the surface tension of liquids.

Genes annotated directly (2):
- Abca3 (ATP binding cassette subfamily A member 3): ISS PMID:15985750
- Sftpd (surfactant protein D): IMP PMID:10666121

Identifier: PW:0000423
Parent terms: is a homeostasis pathway
Child terms with annotated genes: altered surfactant homeostasis pathway (1)
